Abnormality of metabolism/homeostasis
Homo sapiens, Enrichr library DisGeNET

Set type: genes associated with a disease
Resource: https://www.disgenet.org

Genes (154):
GLMN, PLPBP, IGF1, HBA2, SLC17A5, GNAI2, SRD5A2, GBE1, SLC13A5, GH1, RPGR, RETREG1, AVP, KIF1A, VKORC1, PEX14, HGD, NAGLU, WNK1, KRT81, MANBA, PIK3CA, RNF216, HR, FOXI1,
TSPYL1, CHST6, SLC6A8, PGR, PEX13, MECP2, VLDLR, FLVCR2, FMR1, PEX19, ANTXR1, EPM2A, FLNA, CTNNB1, MYH7, ACOX1, AMELX, OSTM1, POLA1, CYP2C9, ALDH7A1, SLC26A4, PEX7, PEPD, RPSA,
AFF2, SPINT2, CTSD, PRKN, GHR, PHYH, TBX1, PEX5, TINF2, CYB5A, TP53, PEX3, ABCB7, COL7A1, PPT1, GGT1, SYCP3, CFC1, AKT1, FGFR3, PTEN, TMC6, NRAS, HBB, LHB,
DICER1, SLC26A2, KRT86, TSHB, CPOX, PEX1, PLG, HSD17B3, CDH1, ATIC, STS, MT-TW, NKX2-6, MYLK2, DCTN1, KCNJ10, PEX16, NKX2-5, CACNA1F, DUOXA2, TSHR, RB1, TXNL4A, CHEK2, PEX26,
ALDH5A1, SCN9A, CAV3, HBA1, ATRX, KRT1, PEX6, GNE, PNPLA6, PEX10, TSEN54, PEX11B, SLC11A2, IFITM5, SLC4A11, SLC35C1, ZEB2, STK11, PLOD1, GDF1, KRT4, LMF1, MINPP1, BPGM, MPO,
NHLRC1, HCCS, OAT, TYR, CPN1, POR, PEX12, SFTPB, PLA2G6, KRT83, UBA1, KIT, SERPINA6, CYP2A6, MYH6, PEX2, FTL, SLC4A1, GCLC, CDSN, FSHB, ACTB, AGA, CFP, SI,
TMC8, TPO, GATA6, TEX11
